Relations of Homo sapiens CEP295 in curated interaction databases, through Pathway Commons

CEP295 interacts with CCDC14 (IntAct/BioGRID) [PMID 26496610, 34079125]; CDC16 (IntAct/BioGRID) [PMID 28514442, 33961781]; CEP120 (IntAct/BioGRID) [PMID 26638075]; CEP135 (IntAct/BioGRID) [PMID 26496610, 34079125]; CEP192 (BioGRID) [PMID 24613305]; CEP43 (IntAct/BioGRID) [PMID 26496610]; CEP63 (IntAct) [PMID 35709258]; CETN1 (BioGRID) [PMID 32060285]; CFAP184 (BioGRID) [PMID 33961781]; DUSP16 (BioGRID) [PMID 33961781]; EGLN3 (IntAct/BioGRID) [PMID 26972000]; EXOC1 (IntAct/BioGRID) [PMID 17043677, 31413325]; FGFR2 (IntAct/BioGRID) [PMID 28514442, 33961781]; GOLGA6L2 (BioGRID) [PMID 33961781]; GUSBP5 (BioGRID) [PMID 33961781]; HOOK2 (IntAct) [PMID 34882091]; HSPA4 (BioGRID) [PMID 35271311]; HSPH1 (BioGRID) [PMID 35831314]; KATNAL2 (IntAct) [PMID 26929214]; KIF11 (IntAct/BioGRID) [PMID 26496610]; KLC1 (BioGRID) [PMID 35831314]; KRT19 (BioGRID) [PMID 34079125]; LARP1 (BioGRID) [PMID 35831314]; LATS2 (BioGRID) [PMID 24255178]; LZTS2 (BioGRID) [PMID 29395067].
CEP295 interacts with MLF1 (IntAct/BioGRID) [PMID 28514442, 33961781]; NDC80 (BioGRID) [PMID 34079125]; NIN (BioGRID) [PMID 28718761]; NINL (IntAct/BioGRID) [PMID 26638075, 28718761]; NOP56 (BioGRID) [PMID 35831314]; NR3C1 (BioGRID) [PMID 31182584]; OFD1 (IntAct/BioGRID) [PMID 26496610]; PCM1 (BioGRID) [PMID 34079125]; PRKN (BioGRID) [PMID 35256949]; PTPN1 (BioGRID) [PMID 35831314]; RET (BioGRID) [PMID 34079125]; RNF123 (BioGRID) [PMID 29676528]; S100A2 (BioGRID) [PMID 33961781]; SLC31A1 (BioGRID) [PMID 33961781]; SNCA (IntAct/BioGRID) [PMID 26496610]; SPICE1 (IntAct/BioGRID) [PMID 26638075, 28514442, 33961781]; SYNE3 (BioGRID) [PMID 34079125]; TP53 (BioGRID) [PMID 32807901]; TRIM52 (BioGRID) [PMID 33961781]; TRIM66 (BioGRID) [PMID 31753913]; TUBB (BioGRID) [PMID 27185865]; TUBG1 (BioGRID) [PMID 32060285]; VIRMA (BioGRID) [PMID 29507755].